Organism: Rattus norvegicus
Source: Alliance of Genome Resources disease annotations
Evidence codes: IEA electronic annotation

Associated genes (1):
- Nup188 (nucleoporin 188): implicated via orthology, IEA based on NUP188 (Hsa), Nup188 (Dme)

Disease: Sandestig-Stefanova syndrome
A syndrome that is characterized by microcephaly, trigonocephaly, congenital cataracts, microphthalmia, facial findings, camptodactyly, periventricular white matter loss, thin corpus callosum, delayed myelination, and poor prognosis and that has material basis in homozygous mutation in the NUP188 gene on chromosome 9q34.
Identifier: DOID:0081272
Synonyms: SANDSTEF
Parent terms: is a autosomal recessive disease; is a syndrome; is a Congenital, Hereditary, and Neonatal Diseases and Abnormalities
